Pathway: Steroidogenesis
Species: Mus musculus
Database: SMPDB, Enrichment Map gene sets
Identifier: SMP0000130
Note: members projected from human orthologs

Genes (11):
- Cyp17a1 (cytochrome P450, family 17, subfamily a, polypeptide 1)
- Hsd3b1 (hydroxy-delta-5-steroid dehydrogenase, 3 beta- and steroid delta-isomerase 1)
- Cyp11b1 (cytochrome P450, family 11, subfamily b, polypeptide 1)
- Hsd11b1 (hydroxysteroid 11-beta dehydrogenase 1)
- Cyp11b2 (cytochrome P450, family 11, subfamily b, polypeptide 2)
- Cyp21a1 (cytochrome P450, family 21, subfamily a, polypeptide 1)
- Hsd11b2 (hydroxysteroid 11-beta dehydrogenase 2)
- Akr1c6 (aldo-keto reductase family 1, member C6)
- Hsd3b6 (hydroxy-delta-5-steroid dehydrogenase, 3 beta- and steroid delta-isomerase 6)
- Cyp11a1 (cytochrome P450, family 11, subfamily a, polypeptide 1)
- Akr1d1 (aldo-keto reductase family 1, member D1)
